microRNA set: intracellular membrane-bounded organelle
Species: Mus musculus
Database: miEAA, miRPathDB GO Cellular component mature

microRNAs (8):
- mmu-miR-100-3p
- mmu-miR-1191b-3p
- mmu-miR-1932
- mmu-miR-1960
- mmu-miR-369-5p
- mmu-miR-378b
- mmu-miR-7085-3p
- mmu-miR-7650-3p
